Relations of Homo sapiens LITAF in curated interaction databases, through Pathway Commons

LITAF interacts with ACOX1 (IntAct/BioGRID) [PMID 28514442]; AKAP11 (IntAct) [PMID 32814053]; APOB (IntAct/BioGRID) [PMID 28514442, 33961781]; ARID5A (IntAct/BioGRID) [PMID 32296183]; ARL8A (IntAct/BioGRID) [PMID 28514442]; ATXN1 (IntAct/BioGRID) [PMID 23275563]; BAG3 (IntAct/BioGRID) [PMID 23824909, 25416956, 31515488, 32296183]; BASP1 (IntAct) [PMID 32814053]; BCL6 (BioGRID) [PMID 27764808]; BCS1L (IntAct/BioGRID) [PMID 28514442, 33961781]; BMPR1A (IntAct/BioGRID) [PMID 28514442, 33961781]; CACNA1C (BioGRID) [PMID 31462068]; CACNB3 (BioGRID) [PMID 31462068]; CALCOCO2 (IntAct/BioGRID) [PMID 25416956, 25910212]; CAPN10 (IntAct) [PMID 32814053]; CARS1 (IntAct/BioGRID) [PMID 28514442]; CBX1 (IntAct) [PMID 32814053]; CD320 (IntAct/BioGRID) [PMID 28514442, 33961781]; CDCA4 (IntAct) [PMID 32814053]; COMT (IntAct/HPRD) [PMID 16169070]; COQ8A (IntAct) [PMID 32814053]; CORO2A (IntAct) [PMID 32814053]; CREB5 (IntAct/BioGRID) [PMID 32296183]; DAPP1 (IntAct) [PMID 32814053]; DAZAP2 (IntAct/BioGRID) [PMID 32296183].
LITAF interacts with DDX21 (IntAct) [PMID 32814053]; DOCK2 (IntAct) [PMID 32814053]; ELAVL1 (BioGRID) [PMID 19322201]; EPN1 (IntAct/BioGRID) [PMID 32296183]; EPN2 (IntAct/BioGRID) [PMID 32296183]; EPN3 (IntAct/BioGRID) [PMID 32296183]; FGFR1 (IntAct/BioGRID) [PMID 28514442, 33961781]; FGFR2 (IntAct/BioGRID) [PMID 28514442, 33961781]; GGA3 (IntAct/BioGRID) [PMID 32296183]; HECW2 (IntAct/BioGRID) [PMID 28514442, 33961781]; HGS (IntAct/BioGRID) [PMID 25416956, 25910212, 31515488]; HIP1 (IntAct/BioGRID) [PMID 32296183, 32814053]; HPCAL1 (IntAct/BioGRID) [PMID 32296183]; HPCAL4 (IntAct/BioGRID) [PMID 28514442, 32296183, 33961781]; IMMP2L (IntAct) [PMID 32814053]; ITCH (BioGRID) [PMID 21326863, 25963657]; KCNIP1 (IntAct/BioGRID) [PMID 32296183]; KCNIP4 (IntAct/BioGRID) [PMID 32296183]; KIF14 (BioGRID) [PMID 31586073]; LAMP2 (IntAct) [PMID 32814053]; LGALS14 (IntAct) [PMID 32814053]; LRP10 (IntAct/BioGRID) [PMID 28514442, 33961781]; MRPL4 (IntAct) [PMID 32814053]; N4BP1 (IntAct/BioGRID) [PMID 32296183]; NCALD (IntAct/BioGRID) [PMID 32296183].
LITAF interacts with NEDD4 (IntAct/BioGRID/HPRD) [PMID 11042109, 16118794, 25963657, 27927196, 28514442, 33961781]; NEDD4L (IntAct/BioGRID) [PMID 25963657, 28514442, 33093176, 33961781]; OPTN (IntAct/BioGRID) [PMID 25910212, 32814053]; POGZ (IntAct/BioGRID) [PMID 32296183]; PTPRD (IntAct/BioGRID) [PMID 28514442, 33961781]; PUM1 (IntAct/BioGRID) [PMID 28514442, 33961781]; PUM2 (IntAct/BioGRID) [PMID 28514442, 33961781]; R3HDM1 (IntAct/BioGRID) [PMID 28514442, 33961781]; RADIL (HPRD) [PMID 16169070]; RASSF1 (IntAct) [PMID 32814053]; RASSF3 (IntAct/BioGRID) [PMID 28514442, 32296183, 33961781]; REEP5 (IntAct/BioGRID) [PMID 28514442, 33961781]; REEP6 (IntAct/BioGRID) [PMID 25416956, 25910212, 31515488, 32296183]; RNF149 (IntAct/BioGRID) [PMID 28514442, 33961781]; RNF152 (IntAct) [PMID 32814053]; RNF183 (IntAct) [PMID 32814053]; RNF208 (IntAct/BioGRID) [PMID 32296183]; RPS27A (IntAct/BioGRID) [PMID 32296183]; SAMD3 (IntAct) [PMID 32814053]; SCN5A (BioGRID) [PMID 33093176]; SDCBP (IntAct/BioGRID) [PMID 28514442, 33961781]; SMAD2 (BIND/HPRD) [PMID 15231748]; SMAD5 (IntAct) [PMID 32814053]; SRCIN1 (IntAct) [PMID 32814053]; STAM2 (IntAct/BioGRID) [PMID 25416956, 25910212, 31515488, 32296183].
LITAF interacts with STAT6 (BioGRID) [PMID 15793005]; TAB2 (BioGRID) [PMID 25963657]; TAX1BP1 (IntAct/BioGRID) [PMID 32296183]; TMEM176A (IntAct) [PMID 32814053]; TMEM276 (BioGRID) [PMID 28514442, 33961781]; TNIP1 (IntAct/BioGRID) [PMID 32296183]; TNIP3 (IntAct/BioGRID) [PMID 32296183]; TOM1 (IntAct/BioGRID) [PMID 25963657, 32296183]; TRIM25 (BioGRID) [PMID 29117863]; TSG101 (IntAct/BioGRID) [PMID 16118794, 25963657]; TTC33 (IntAct/BioGRID) [PMID 28514442]; UBA52 (IntAct/BioGRID) [PMID 32296183]; UBB (IntAct/BioGRID) [PMID 28514442, 32296183, 33961781]; UBC (BioGRID) [PMID 32296183]; UBE2L6 (IntAct) [PMID 32814053]; UBQLN1 (IntAct/BioGRID) [PMID 25416956, 25910212]; UBQLN2 (IntAct/BioGRID) [PMID 32296183]; VENTX (IntAct/BioGRID) [PMID 32296183]; VILL (IntAct) [PMID 32814053]; VSNL1 (IntAct/BioGRID) [PMID 32296183]; WWOX (IntAct/BioGRID) [PMID 15064722, 32296183]; WWP1 (BioGRID) [PMID 25963657]; WWP2 (IntAct/BioGRID) [PMID 25963657, 32814053]; ZFTRAF1 (IntAct/BioGRID) [PMID 28514442, 33961781]; ZIC1 (IntAct/BioGRID) [PMID 32296183].
LITAF is in a complex with HGS (CORUM) [PMID 23166352]; STAM (CORUM) [PMID 23166352].